GOCC_VACUOLAR_MEMBRANE
Mus musculus, MSigDB 2026.2.Mm, GO cellular component

vacuolar membrane

Exact source: GO:0005774

Members (413):
Abca2, Abca3, Abca5, Abcb6, Abcb9, Abcd1, Abcd4, Abhd6, Acp2, Acp3, Anxa2, Anxa6, Ap1b1, Ap1g1, Ap1m1, Ap1s1, Ap1s2, Ap1s3, Ap5m1, Ap5s1, Arf1, Arf5, Arf6, Arl8a, Arl8b,
Atg12, Atg14, Atg16l1, Atg4b, Atp10b, Atp13a2, Atp1a1, Atp1b1, Atp6ap1, Atp6ap2, Atp6v0a1, Atp6v0a2, Atp6v0a4, Atp6v0b, Atp6v0c, Atp6v0d1, Atp6v0d2, Atp6v0e, Atp6v0e2, Atp6v1a, Atp6v1b1, Atp6v1b2, Atp6v1c1, Atp6v1c2, Atp6v1d,
Atp6v1e1, Atp6v1e2, Atp6v1f, Atp6v1g1, Atp6v1g2, Atp6v1g3, Atp6v1h, Atraid, Atxn3, B2m, Bloc1s1, Bloc1s2, Borcs5, Borcs6, Borcs7, Borcs8, Bri3, Calcoco2, Ccdc115, Ccz1, Cd164, Cd1d1, Cd63, Cd68, Cdip1,
Chmp1a, Chmp1b, Chmp2a, Chmp2b, Chmp3, Chmp4b, Chmp4c, Chmp5, Chmp6, Chmp7, Clcn3, Clcn4, Clcn5, Clcn6, Clcn7, Clec10a, Clec16a, Cln3, Cln5, Ctns, Ctsd, Cubn, Cyb561a3, Depdc5, Deptor,
Dram1, Dram2, Dtx3l, Elapor1, Entpd4, Eva1a, Fcmr, Ffar4, Fig4, Flcn, Fnip1, Fnip2, Gaa, Gabarap, Gabarapl1, Gabarapl2, Gba1, Gfap, Gimap3, Gimap5, Glmp, Gpr137, Gpr137b, Gpr137c, Gpr143,
Gpr155, Grn, H2-Aa, H2-Ab1, H2-D1, H2-DMa, H2-DMb1, H2-DMb2, H2-Ea, H2-Eb1, H2-Eb2, H2-K1, H2-M10.1, H2-M10.2, H2-M10.4, H2-M2, H2-M3, H2-Oa, H2-Ob, H2-Q1, H2-Q10, H2-Q2, H2-Q4, H2-Q6, H2-Q7,
H2-T23, Hgsnat, Hps4, Hps6, Hpse, Hsp90ab1, Hspa8, Ifitm1, Ifitm2, Ifitm3, Ifitm6, Ifitm7, Igtp, Irgm1, Irgm2, Itfg2, Itm2c, Jmy, Kcnk6, Kics2, Kif5b, Klc2, Kptn, Kxd1, Lamp1,
Lamp2, Lamp3, Lamp5, Lamtor1, Lamtor2, Lamtor3, Lamtor4, Lamtor5, Laptm4a, Laptm4b, Laptm5, Litaf, Litafd, Lmbrd1, Lrba, Lrrc8a, Lrrc8e, M6pr, Map1lc3a, Map1lc3b, Mapkap1, Marchf1, Marchf2, Marchf8, Marchf9,
Mcoln1, Mcoln2, Mcoln3, Meak7, Mfsd1, Mfsd12, Mfsd8, Mgl2, Minar2, Mios, Mitf, Mlst8, Mmd, Mpeg1, Mreg, Mroh1, Mtmr2, Mtor, Myo7a, Ncstn, Neu1, Neu3, Nkg7, Npc1, Nprl2,
Nprl3, Oca2, Ocln, Osbpl10, Osbpl11, Osbpl9, Ostm1, P2rx4, Pfpl, Pgap6, Pikfyve, Pip4p1, Pip4p2, Pla2g4e, Plaat3, Plekhm1, Plekhm2, Ppt1, Prkd1, Prmt1, Psen1, Psen2, Rab12, Rab24, Rab2a,
Rab2b, Rab30, Rab39, Rab39b, Rab44, Rab7, Rb1cc1, Rheb, Rictor, Rilp, Rmc1, Rnasek, Rnf13, Rnf152, Rnf167, Rnf183, Rpn2, Rptor, Rraga, Rragb, Rragc, Rragd, Rubcnl, Sar1a, Sar1b,
Sbf2, Scarb2, Sec13, Seh1l, Sesn2, Sh3glb1, Sidt2, Slc11a1, Slc11a2, Slc12a9, Slc15a3, Slc15a4, Slc17a5, Slc17a9, Slc22a17, Slc26a11, Slc29a3, Slc2a6, Slc30a10, Slc30a2, Slc30a3, Slc30a4, Slc31a2, Slc35f6, Slc36a1,
Slc36a2, Slc36a3, Slc36a4, Slc37a3, Slc38a7, Slc38a9, Slc39a14, Slc39a8, Slc3a1, Slc3a2, Slc45a1, Slc46a3, Slc48a1, Slc49a4, Slc66a1, Slc7a11, Slc7a14, Slc7a5, Slc9b2, Snap29, Snapin, Snx14, Sort1, Spaar, Spag9,
Sphk2, Spns1, Sppl2a, Sppl2b, Sppl2c, Sting1, Stx17, Stx7, Stx8, Stxbp2, Svip, Syt11, Syt7, Szt2, Tab2, Tasl, Tbc1d7, Tcirg1, Tecpr1, Tex264, Tfe3, Tfeb, Thbd, Tlr7, Tm4sf19,
Tm4sf5, Tm6sf1, Tm9sf1, Tmbim1, Tmem106a, Tmem106b, Tmem138, Tmem150b, Tmem150c, Tmem163, Tmem165, Tmem175, Tmem192, Tmem199, Tmem203, Tmem44, Tmem45b, Tmem59, Tmem63a, Tmem63b, Tmem63c, Tmem74, Tmem79, Tmem9, Tmem9b,
Tpcn1, Tpcn2, Traf3ip3, Treml4, Trim23, Trpm2, Tsc1, Tsc2, Tspan1, Uba1, Ubxn6, Ulk1, Uvrag, Vac14, Vamp8, Vamp9, Vmp1, Vopp1, Vps11, Vps13a, Vps13b, Vps13c, Vps16, Vps18, Vps33a,
Vps33b, Vps39, Vps41, Vps4a, Vti1b, Wdfy3, Wdr24, Wdr59, Wdr81, Wipi1, Ykt6, Ywhab, Znrf2
